# positive regulation of natural killer cell chemotaxis (GO:2000503)

Organism: Mus musculus
Source: miEAA, GO Annotations indirect mature

microRNAs (1):
mmu-miR-301b-3p
